dbGAP Gene-Trait Associations
Organism: Homo sapiens
Source: Harmonizome
Gene-trait associations curated from genetic association studies

PNPLA3 (Non-alcoholic Fatty Liver Disease [Supplementary Concept]; trait belonging to MESH category other (Database of Genotypes and Phenotypes))
CELSR2 (GRN protein, human [Supplementary Concept]; trait belonging to MESH category other (Database of Genotypes and Phenotypes))
CHRNA3, CTNNA3 (Tobacco Use Disorder)
PDE4B (Atrial Function, Left; The hemodynamic and electrophysiological action of the LEFT ATRIUM. (Experimental Factor Ontology, EFO_0004294))
STX8, CADPS, TENM3, LRRC36 (Intra-Abdominal Fat; disease cluster belonging to disease group metabolic (Genetic Association Database))
BAG3, ZBTB17 (Cardiomyopathy, Dilated)
CTNNA2 (Interleukin-10)
SLC45A2, TYR (Skin Pigmentation; Coloration of the skin. (Experimental Factor Ontology, EFO_0003784))
EPAS1, SCARB1, CEP85L (Carcinoma, Renal Cell)
CYBC1, FOXO3, SPOCK2, KIRREL3 (Insulin-Like Growth Factor I; disease cluster belonging to disease group metabolic (Genetic Association Database))
KIAA1217 (Ear, External; trait belonging to MESH category Anatomy Category (Database of Genotypes and Phenotypes))
DCC, CNTN4, KIAA0825 (Gallbladder Neoplasms)
SLIT2, KCNB2 (Ventricular Function, Left; The hemodynamic and electrophysiological action of the left HEART VENTRICLE. Its measurement is an important aspect of the clinical evaluation of patients with heart disease to determine the effects of the disease on cardiac performance. (Experimental Factor Ontology, EFO_0004295))
LPA, PLG, LPAL2 (lipoprotein A-I [Supplementary Concept]; trait belonging to MESH category other (Database of Genotypes and Phenotypes))
BRINP3 (Heart Atria; disease cluster belonging to disease group cardiovascular (Genetic Association Database))
CCDC170 (Leukemia, Myeloid, Chronic-Phase)
SACS (Interleukin-12; disease cluster belonging to disease group immune (Genetic Association Database))
PROCR, EDEM2, PROC, BAZ1B (Protein C; disease cluster belonging to disease group cardiovascular (Genetic Association Database))
HLA-C, TRAF3IP2 (Arthritis, Psoriatic)
SLC22A3 (Colonic Neoplasms)
MICB, PLCE1, RBFOX1 (Dengue Hemorrhagic Fever; A dengue disease that occurs when a person experiences a second infection with a heterologous Dengue virus serotype, which is transmitted_by Aedes mosquito bite. The infection has_symptom hemorrhagic lesions of the skin, has_symptom thrombocytopenia, has_symptom reduction in the fluid part of the blood, and has_symptom high fever. (Human Disease Ontology, DOID_12206))
CDKN2B-AS1, CDKN2B (Glaucoma, Open-Angle)
NUBP2 (Insulin-Like Growth Factor Binding Protein 5; disease cluster belonging to disease group metabolic (Genetic Association Database))
TNFRSF19, MECOM, ITGA9, CDKN2B-AS1 (Nasopharyngeal Neoplasms)
GPC5 (Nephrotic Syndrome; Xref MGI. (Human Disease Ontology, DOID_1184))
CR1, TMEM50A, MACO1, CR1L, RSRP1 (Blood Sedimentation; Measurement of rate of settling of erythrocytes in anticoagulated blood. (Experimental Factor Ontology, EFO_0004304))
PVT1 (Kidney Failure, Chronic)
WDFY4 (Aorta, Abdominal; disease cluster belonging to disease group cardiovascular (Genetic Association Database))
BCO1 (Interleukin-1beta; disease cluster belonging to disease group immune (Genetic Association Database))
ADCY5 (Birth Weight; The mass or quantity of heaviness of an individual at BIRTH. It is expressed by units of pounds or kilograms. (Experimental Factor Ontology, EFO_0004344))
